Gene list: ACTA1
Organism: Homo sapiens
Source: Harmonizome dataset Hub Proteins Protein-Protein Interactions
Set type: hub protein
Association: protein-hub protein associations from aggregated protein-protein interaction data
Measurement: association by data aggregation
actin, alpha 1, skeletal muscle. The product encoded by this gene belongs to the actin family of proteins, which are highly conserved proteins that play a role in cell motility, structure and integrity. Alpha, beta and gamma actin isoforms have been identified, with alpha actins being a major constituent of the contractile apparatus, while beta and gamma actins are involved in the regulation of cell motility. This actin is an alpha actin that is found in skeletal muscle. Mutations in this gene cause nemaline myopathy type 3, congenital myopathy with excess of thin myofilaments, congenital myopathy with cores, and congenital myopathy with fiber-type disproportion, diseases that lead to muscle fiber defects. [provided by RefSeq, Jul 2008] (NCBI Entrez Gene Database, 58)
Link: http://www.ncbi.nlm.nih.gov/gene/58

Genes (162):
ABL1, ACTA1, ACTB, ACTBL2, ACTG1, ACTR10, ACTR1B, ADSS2, AFAP1, AIF1, AJUBA, AKT1, ALB, ANXA13, ANXA4, APC2, ARRB1, ATP1A1, BTK, CACNB4, CALR, CASP3, CAST, CCIN, CCT4,
CCT5, CDH2, CES3, CFL1, CLIC5, CNN1, COBL, CORO2B, COTL1, CSNK1A1, CTNNBL1, CTNND1, CTTN, CYFIP1, CYTH1, DBNL, DHX9, DLG1, DMD, DNASE1, DNMBP, DTNA, DYNLL1, EGFR, EPB41,
EPB41L2, EPCAM, EPS8, ETV6, EZR, FGD4, FHOD1, FSCN1, GAS2, GAS7, GC, GNG12, GRB2, GSN, HCLS1, HDAC1, HDAC4, HDAC8, HIP1, HIP1R, HSPA1L, HSPB1, IQGAP1, ITGA2, ITPKA,
KIF23, KLHL20, LASP1, MACF1, MAP1A, MARK4, MIB2, MINPP1, MLPH, MORF4L1, MORF4L2, MRGBP, MTSS1, MYL1, MYLK, MYO10, MYO6, MYO7A, MYO9B, NEXN, NR3C2, NRAP, OCLN, PACSIN1, PAK1,
PARVA, PCYT1B, PFDN1, PFN1, PGRMC1, PHACTR1, PLD1, PPP1CA, PPP1R9B, PRKCA, PRKCB, PRKCD, PRKCE, PRKCG, PTPN1, RAC1, RACK1, RPS6KB1, RPS7, RPSA, S100A1, S100A4, SCIN, SLC2A4, SMARCB1,
SMTN, SMURF2, SORBS1, SPRR1A, SPTA1, SPTAN1, SPTBN2, SRC, TAGLN, TES, TJP1, TLN1, TLN2, TMSB4X, TMSB4Y, TNNI1, TNNI3, TNNI3K, TP53, TPM3, TRAF3, TRAPPC2, TRIM63, TRIP6, TSC1,
TSPAN8, TTN, USP25, USP6NL, UTRN, VASP, VAV1, VCL, VIL1, VIM, XIRP1, XPO6
